microRNA set: GO0045599 negative regulation of fat cell differentiation
Species: Rattus norvegicus
Database: miEAA, miRWalk GO mature

microRNAs (4):
rno-miR-145-5p, rno-miR-29a-3p, rno-miR-29b-3p, rno-miR-29c-3p
